abnormal epidermal immune compartment
Mus musculus, Mouse Genome Informatics, Mammalian Phenotype annotations of single-gene genotypes

any anomaly in the constitution or organization of the immune cells residing in the skin epidermal layer

Identifier: MP:0013406
Parent terms: is a abnormal epidermal layer morphology
Child terms with annotated genes: abnormal dendritic epidermal T cell morphology (4)

Genes whose perturbation gives this phenotype (5):
- Sh3bgrl3 (SH3 domain binding glutamic acid-rich protein-like 3): Sh3bgrl3<tm2b(EUCOMM)Wtsi>/Sh3bgrl3<tm2b(EUCOMM)Wtsi>
- Cnot4 (CCR4-NOT transcription complex, subunit 4): Cnot4<tm1b(EUCOMM)Wtsi>/Cnot4<+>
- Ifnlr1 (interferon lambda receptor 1): Ifnlr1<tm1a(EUCOMM)Wtsi>/Ifnlr1<tm1a(EUCOMM)Wtsi>
- Nacc2 (nucleus accumbens associated 2, BEN and BTB (POZ) domain containing): Nacc2<tm2b(EUCOMM)Wtsi>/Nacc2<tm2b(EUCOMM)Wtsi>
- Bivm (basic, immunoglobulin-like variable motif containing): Bivm<tm1b(KOMP)Wtsi>/Bivm<tm1b(KOMP)Wtsi>

Further genes annotated to more specific terms (4):
- Skint2 (selection and upkeep of intraepithelial T cells 2)
- Ttc7 (tetratricopeptide repeat domain 7)
- Mkrn2 (makorin, ring finger protein, 2)
- Zdhhc2 (zinc finger, DHHC domain containing 2)
